Organism: Homo sapiens
Source: Harmonizome dataset Pathway Commons Protein-Protein Interactions
Set type: interacting protein
Association: protein-protein associations from low-throughput or high-throughput protein-protein interaction data
Measurement: association by data aggregation

Genes (15):
- CEP290 (centrosomal protein 290)
- EBF1 (EBF transcription factor 1)
- EBF2 (EBF transcription factor 2)
- EBF3 (EBF transcription factor 3)
- LYN (LYN proto-oncogene, Src family tyrosine kinase)
- PARP1 (poly(ADP-ribose) polymerase 1)
- RARA (retinoic acid receptor alpha)
- RARB (retinoic acid receptor beta)
- RARG (retinoic acid receptor gamma)
- RXRA (retinoid X receptor alpha)
- SDCCAG8 (SHH signaling and ciliogenesis regulator SDCCAG8)
- SMAD1 (SMAD family member 1)
- SMAD4 (SMAD family member 4)
- SRSF2 (serine and arginine rich splicing factor 2)
- USP7 (ubiquitin specific peptidase 7)

Gene set: ZNF423
zinc finger protein 423. The protein encoded by this gene is a nuclear protein that belongs to the family of Kruppel-like C2H2 zinc finger proteins. It functions as a DNA-binding transcription factor by using distinct zinc fingers in different signaling pathways. Thus, it is thought that this gene may have multiple roles in signal transduction during development. Mutations in this gene are associated with nephronophthisis-14 and Joubert syndrome-19. Alternatively spliced transcript variants encoding different isoforms have been found for this gene. [provided by RefSeq, Oct 2012] (NCBI Entrez Gene Database, 23090)
Link: http://www.ncbi.nlm.nih.gov/gene/23090
